Organism: Homo sapiens
Source: Enrichr library DisGeNET
Set type: genes associated with a disease
Resource: https://www.disgenet.org

Genes (133):
KAT6B, PEX26, PEX5, TWIST1, GTF2I, ZDHHC9, SYNGAP1, RAF1, CTSK, KRAS, ERF, GLI3, EIF2AK3, GHR, DIS3L2, XRCC4, ETFDH, VAC14, CRIPT, SHPK, ANKRD11, CPLX1, DVL1, SOX9, PIK3R2,
PTPN11, NELFA, PEX16, TBL2, NSD2, IGBP1, TBCE, FGFRL1, ARX, FGFR1, TBL1XR1, THOC6, LZTR1, SIN3A, FBN1, GJA1, SOS2, TRIO, MMACHC, SETD2, HBA1, APC2, CUL4B, PIK3CA, SKI,
ATP7A, AKT3, RRAS, RASA2, LIMK1, BPNT2, ETFB, ACTB, LRP5, UNC80, UPF3B, YWHAE, PEX19, TMEM237, SOS1, NFIX, BUB1B, PEX6, AP1S1, CTBP1, ORAI1, WASHC5, MEF2C, RIT1, MAP2K2,
PEX1, A2ML1, GNPAT, ALDH6A1, KANSL1, RNF113A, BMP4, SERPINH1, ELN, CPT2, HSD17B4, PEX3, LETM1, MAF, ETFA, FGFR3, ANTXR1, PAFAH1B1, SATB2, PIGT, NSD1, CDH11, LBR, PEX2, NRAS,
SH3PXD2B, CCND2, MED12, MTOR, EBF3, RFC2, HBA2, SZT2, PEX10, GNPTAB, FIG4, CLIP2, FLI1, GTF2IRD1, CPAP, IFT52, FGFR2, ATAD3A, SETBP1, BAZ1B, HIC1, PEX11B, TP63, PEX12, PEX14,
PEX13, TBX1, TRPV4, MAP2K1, GATA4, RBM8A, BRAF, STIM1

Gene set: High forehead
